ZNF112 (zinc finger protein 112)
Homo sapiens, ChEA3 tissue library, innate immunity

Content: genes co-expressed with the factor in samples of this tissue

Co-expressed genes (300):
ASIC2, NXPH1, GABRB2, SPIRE1, CTTNBP2NL, TANC2, ZNF804B, ABCG4, CALB1, SLC6A5, KLHL9, GMNC, CTNND1, ZFP28, TRIM64FP, CAMSAP2, RP5-905H7.7, OPN5, PCNPP2, CH17-248H7.3, PRSS45P, OR6N1, RP11-1003J3.1, TRIO, RP11-434C1.5,
OR8B4, MTND6P2, RP11-336N8.2, AC004911.2, HDGFL1, CCDC140, RP11-33E15.1, CYP2A13, MTND4P1, RP11-154D9.1, OR13D2P, WFDC6, RPL5P21, AC092601.1, NXPE4, EXOC5, MTCO2P8, MTND5P3, PEX12P1, RP11-15J23.1, GARIN6, OR7E163P, RP11-983C2.1, RP11-155N3.4, LRRC52,
TAS2R16, OR7E85P, OR1D2, AC018880.1, KRTAP11-1, RCC2P5, SMR3A, RPL31P60, RP11-690C23.3, RNF138P2, OR51J1, CYP4F24P, SPATA31D2P, OR4N5, OR51C4P, AC144838.2, MTCYBP1, OR2G6, OR6C64P, OR2M2, KRT127P, KRTAP10-3, OR5AZ1P, PPP1R10P1, DGAT2L6,
OR2T27, PRELID1P2, RP11-464I4.1, BRWD1P2, OR8B1P, AC073072.6, OR52H1, HTR1E, RP11-136I13.2, RP11-393N4.1, E2F4P1, MTCO1P8, MTND4P27, ALG3P1, MTCYBP15, WIZP1, RP11-305F5.2, LCE6A, NPAP1P6, KRTAP10-2, MTCYBP16, MMUT, RP11-288D15.1, GSTA11P, AC010967.1,
OR51H2P, DEFB121, RP13-278H16.2, CYP2A6, MTND4P22, TRAV9-1, YRDCP3, POM121L2, MTCO2P7, MTCYBP29, RP11-736K12.1, MTND4P29, EXD2, FAUP2, ZNF519P3, ATRN, OR10J7P, ENPP7P3, MTCO1P45, GPAM, ZNF734P, MTND5P1, MTCO2P25, HSPE1P14, USP17L6P,
MTND5P27, OR2AP1, CRYGN, AP000435.3, RP11-2G17.1, RP11-24P24.1, AC097499.2, RABEP1, ENPEP, LELP1, MTCO3P38, RP11-380D15.2, MTCYBP5, OR52J3, PHB1P17, NKX6-3, ACTG1P13, CDK2AP2P2, C4orf51, MTCYBP24, DOCK1, MTND1P28, RP11-375A20.1, ZNF181, MTNR1B,
DEFB110, MTND4P33, RP11-797H7.1, CTD-2613O8.1, CTD-2089O24.2, RP11-140I16.2, OR10A4, MTCO3P10, MTND1P27, MTCO2P6, OR10D5P, OR51A2, MTCO1P48, OR2M4, CUX2P1, AADACL4, AC009310.1, VN1R68P, OR52E5, AC018717.2, OR10W1, RP11-454K7.2, RCBTB2P1, SMAD5, RP11-382F24.1,
ZBTB41, FAM197Y4, ERC1, TENT5D, TRIM23, AC073464.6, OR51A4, CIR1P1, RP13-526J3.1, RP11-226P1.1, PRR30, OR52Z1, MTATP6P14, RP11-5P18.11, ZNF354C, RP11-200A13.1, RP11-89A16.1, NOTCH2P1, TMCC1, RP11-790I12.3, EXOC6B, SYNJ2BP, OR3A4P, RP11-326I11.1, AC010154.2,
OR7E5P, CDC42BPB, KB-1433G4.1, SPATA31D5P, SERINC1, MAN1A2P1, ADAM9, AC005794.1, HNRNPDLP2, TUBAP1, MTCO1P47, AC007274.2, NENFP3, OR11H3P, CABS1, FECHP1, SLC9A6, RP11-956A19.1, MTND5P24, KLK5, WASF1P1, RP11-12D5.4, MYCLP1, CSN2, AC004866.3,
RP4-666O22.3, IGHVIII-13-1, PJA2, TBX10, HTR1B, TSPY10, KLK8, C8A, OR8A1, AC007875.2, TM9SF3, ZBTB4, MTND4P8, ADH5P2, DPY19L1, AC016991.1, AMTN, MTCO3P31, CEACAMP9, MTCYBP7, MTCO3P9, MTND2P18, RP11-74D3.2, WFDC9, RP11-113C12.4,
KIAA0232, LRRC37A16P, SCARB2, OR2L8, DEFB106B, MTATP6P9, RP11-629O19.1, MUC13, RP11-282M16.1, RP1-92C4.1, RDX, OR9L1P, PAFAH1B1, OR2F1, USH1C, KRTAP2-4, RPL18AP2, FAM199X, SLC9D1, OR7E31P, CLCN3, RP11-395C17.1, MRPL2P1, CACNA1S, SPECC1L,
AC011998.4, ASB5, RP11-810K23.10, HTR1A, RP11-812E19.13, UNC13B, MTND5P6, AC026369.1, CCER1, FRMD4A, PCNX4, RPS4XP18, MTATP6P4, DUX4L52, OR2G1P, RP11-338I24.1, OR9G2P, DEFB128, RP11-696F10.1, RP11-281H11.2, RP11-960H2.2, PNMA1, RP5-926E3.1, MTND5P30, TMCO5A
